Organism: Mus musculus
Source: Enrichr library TargetScan microRNA 2017
Set type: predicted targets of a microRNA
Resource: http://www.targetscan.org/

Genes (1885):
Aacs, Aak1, Aars2, Abca1, Abca13, Abcb8, Dcc, Abhd10, Abhd11, Abhd13, Abhd17b, Abhd17c, Abhd2, Abra, Abtb3, Acaca, Acan, Acot13, Acsl6, Actn3, Actn4, Acvr2a, Acvr2b, Adam19, Adam22,
Adamts17, Adarb1, Adarb2, Adck1, Adcy1, Adcy5, Adcy6, Adcyap1r1, Add3, Adgra1, Adgrf2, Adgrg5, Adgrl1, Adipor2, Adk, Adnp, Adra1d, Aff2, Aff4, Aga, Agap3, Agbl2, Agfg1, Ago1, Ago2,
Agpat3, Agps, Ahi1, Aida, Aif1l, Ajap1, Ak1, Ak4, Akap12, Akap13, Akap6, Akap7, Akt3, Aldh5a1, Aldh6a1, Alg9, Alkbh5, Alyref, Amd1, Amer1, Ammecr1l, Amotl1, Angel2, Ank, Ankfy1,
Ankmy2, Ankrd13a, Ankrd13c, Ankrd28, Ankrd33b, Ankrd34c, Ankrd55, Anks3, Antxr1, Ap2s1, Ap3m1, Ap5s1, Apc, Aph1b, Apoo, Aqp11, Aqp4, Aqp5, Arb2a, Arcn1, Arfgap2, Arfgef2, Arhgap12, Arhgap18, Arhgap20,
Arhgap21, Arhgap26, Arhgap29, Arhgef12, Arhgef18, Arhgef37, Arhgef7, Arid1b, Arid4a, Arid4b, Arl13b, Arl3, Arl4c, Arl5b, Arl6ip5, Arnt2, Arpp19, Arpp21, Arrb1, Arrdc4, Arsi, Asb1, Asb13, Asb7, Ascc2,
Asf1a, Ash2l, Bnc1, Asph, Asxl1, Asxl2, Atg12, Atg2b, Atg7, Atl2, Atm, Atmin, Atp11a, Atp11c, Atp13a3, Atp2a2, Atp2b4, Atp7b, Atpsckmt, Atrip, Atrn, Atxn1l, Atxn7l1, Auts2, Azi2,
Azin1, B3galnt2, B3galt1, B3gnt2, Bach2, BAGE2, BAGE3, Baz1b, Bbs10, Bcap29, Bcat1, Bcl11a, Bcl11b, Bcl6, Bean1, Becn1, Bend2, Bend3, Bet1l, Bicc1, Birc6, Bloc1s5, Bmi1, Bmpr1b, Bnc2,
Bnip1, Bnip2, Bnip3l, Bpgm, Brms1l, Brwd1, Bsdc1, Btg1, Bzw1, C11ORF45, C11ORF95, C14ORF119, C15ORF52, C15ORF61, C16ORF70, C16ORF72, C16ORF82, C18ORF25, C1ORF116, C1ORF21, C1ORF226, C1ORF228, C1ORF56, C2ORF71, C2ORF73,
C4ORF19, C5ORF51, C5ORF63, C8ORF34, C8ORF37, Ca7, Cab39, Cacna1c, Cacna1e, Cacna2d2, Cacnb4, Cacng4, Cacng7, Cadm2, CALML5, Caln1, Camkk2, Camkv, Cand1, Cap2, Capn6, Carm1, Cars2, Cast, Cbl,
Cbll1, Cbr4, Cbx1, Cbx5, Ccdc141, Ccdc149, Ccdc15, Ccdc43, Ccdc50, Ccdc68, Ccdc80, Ccdc85a, Ccdc93, Ccn6, Ccnd2, Ccne2, Ccnt2, Ccsap, Ccser2, Cd109, Cd164, Cd1d1, Cd200, Cd274, Cd300e,
Cd320, Cd3d, Cd44, Cd69, Cd79a, Cd79b, Cdc14b, Cdc27, Cdc42bpa, Cdc42bpg, Cdc42ep5, Cdc73, Cdcp1, Cdh13, Cdh6, Cdh9, Cdhr5, Cdip1, Cdk5r1, Cdk6, Cds1, Cds2, Cdyl, Ceacam19, CELA2B,
Celf1, Celf2, Celf5, Celf6, Celsr1, Celsr3, Cep170b, Cep97, Cers6, Cfap263, Cfi, Cfl2, Chd2, Cherp, Chml, Chpf2, Chrna2, Chst10, Chst3, Chst7, Churc1, Cilk1, Cimap3, Clca2, Clcn3,
Clcn5, Cldn1, Clec16a, Clec4e, Clic5, Clmn, Clrn3, Cluh, Clvs1, Cmtr1, Cmtr2, Cnep1r1, Cnksr3, Cnnm3, Cnot12, Cnot6, Cnot6l, Cnpy4, Cnst, Cntf, Cntnap2, Coa7, Cog3, Col12a1, Col4a4,
Col6a3, Colec10, Colgalt2, COMMD3-BMI1, Coq10b, Cpeb1, Cpeb2, Cped1, Cplx2, Cpsf6, Crb1, Crb2, Crbn, Creb3l2, Creb5, Crim1, Cripto, Cry2, Csdc2, Csgalnact2, Csmd1, Csnk1g1, Csnk1g3, Csrnp1, Csrnp3,
Ctbs, Ctc1, Ctdsp1, Ctdsp2, Ctdspl, Ctnna2, Ctr9, Ctsb, Cttnbp2, Ctu1, Ctxn2, Cux1, Cx3cl1, Cxcl10, CXORF38, Cyb561d1, Cyp2u1, Cyp4v3, Cyth3, D630045J12Rik, Dact2, Dact3, Dagla, Dazap2, Dcaf1,
Dcaf12, Dcaf12l1, Dcaf17, DCANP1, Dclk1, Dclre1c, Dcp2, Dctn5, Dctn6, Dcx, Ddhd1, Ddx21, Ddx3x, Ddx3y, Ddx54, Dennd1b, Depdc5, Deptor, Dgat2, Dgcr2, Dgkb, Dgke, Dgkg, Dhtkd1, Dhx36,
Dido1, Dip2a, Dis3, Disc1, Dkc1, Dlg1, Dlg5, Dlgap2, Dlk1, Dmp1, Dmxl1, Dnajb7, Dnajc3, Dnm3, Dnmbp, Dock4, Dpp8, Dpt, Drc8, Dsn1, Dstyk, Dtna, Dusp10, Dync1i1, Dynlt3,
Dynlt5, E2f5, Eaf1, Eda, Edem1, Eea1, Efna1, Efna2, Egln2, Egr1, Ehd4, Eif1, Eif1ad, Eif1ax, Eif2a, Eif4a2, Eif4ebp2, Eif4g3, Eif6, Elac1, Elf1, Elk4, Ell3, Elmo2, Elovl2,
Emb, Emcn, Eml4, Emp1, Emp2, Enah, Enc1, Endod1, Eno2, Enpep, Enpp1, Ensa, Entrep2, Eny2, Hlf, Epb41, Epb41l5, Epdr1, Epha4, Ephb1, Ephb4, Ephx2, Eps8l1, Erbb4, Erbin,
Ercc4, Ercc8, Ereg, Ero1b, Erp44, Esf1, Esr1, Esrra, Esyt2, Etf1, Etv1, Etv6, Exoc5, Exoc7, Eya1, Ezh1, Ezr, Fabp2, Faf2, Faim2, Fam107a, Fam120c, Fam124a, Fam171a1, Fam181a,
Fam199x, Fam241a, Fam32a, Fam47e, Fam81a, Fam8a1, Fan1, Fat3, Faxc, Fbxl16, Fbxl20, Fbxo30, Fbxo32, Fbxo40, Fbxo45, Fcho2, Fech, Fem1c, Fermt1, Fgd3, Fgd4, Fgf12, Fgf7, Fgf9, Fggy,
Fhip2a, Fibp, Fignl2, Fkbp1a, Fkbp5, Flot2, Flrt2, Flrt3, Fmnl3, Fmr1, Fnbp1l, Fndc3b, Foxa3, Foxe1, Foxj2, Foxk2, Foxn2, Foxo1, Foxp1, Fpgt, Fras1, Frat2, Frem1, Frmd4a, Frmd6,
Frs2, Fstl4, Fundc2, Fut9, Fxn, Fxr1, Fzd1, Fzd3, G2e3, Gab1, Gab2, Gabra4, Gabrb3, Gabre, Gadl1, Gal3st3, Galm, Galnt11, Galnt4, Galr1, Garem2, Garnl3, Gatad2b, Gcc1, Gcm1,
Gcsh, Gdap1, Gdf9, Gdpd4, Gemin7, Gen1, Get4, Gfap, Gfi1, Gfod1, Gga1, Gga3, Gja1, Gja3, Gja5, Gjb2, Gjb4, Gk, Glce, Glipr1, Gm20552, Gm39501, Gmfb, Gmppb, Gna13,
Gnai1, Gnal, Gnao1, Gnb1, Gnb4, Gng4, Gng5, Gngt2, Gnl1, Gnrhr, Gosr2, Gp5, Gpam, Gpc4, Gpc6, Gpr12, Gpr153, Gpr180, Gpr26, Gpr37l1, Gpr85, Gprin1, Gpx8, Grem2, Gria1,
Gria4, Grik2, Grin2a, Grk3, Grm1, Grwd1, Gse1, Guca2b, Gulp1, Gzf1, H6pd, Hapln1, Hapln4, Has3, Haus3, Hbegf, Hc, Hcfc1, Hdac11, Hddc3, Hdhd2, Hdhd5, Heatr1, Heca, Hectd2,
Heg1, Heyl, Hgsnat, Hhat, Hinfp, Hint3, Hip1, Hip1r, Hipk2, HLA-DOA, Hmcn1, Hmg20a, Hmgxb4, Hmox1, Hmox2, Hoxb13, Hoxd3, Hoxd8, Hp1bp3, Hpgd, Hs2st1, Hs3st1, Hs3st5, Hsdl1, Hsph1,
Htra3, Hyal1, Hycc2, Hyls1, Dap, Idh2, Idi1, Ids, Ift57, Igf2bp3, Igfbp3, Igsf3, Il10rb, Il12b, Il17rd, Il1r1, Il4ra, Il6st, Ing3, Inka2, Ino80d, Inpp5a, Inpp5d, Insig1, Insl6,
Insr, Ip6k1, Ipcef1, Ipo11, Iqcg, Iqsec1, Iqsec3, Irag1, Irf4, Irs1, Ist1, ISY1-RAB43, Itga6, Itgb1, Itgb8, Itk, Itpk1, Itpka, Itprip, Itpripl2, Ivd, Ivns1abp, Iyd, Jade2, Jakmip3,
Jam3, Jdp2, Jmjd8, Jpt1, Kalrn, Kank1, Kank3, Kat5, Katnip, Kbtbd11, Kcnc1, Kcnd1, Kcne1, Kcng4, Kcnh1, Kcnj11, Kcnj14, Kcnj5, Kcnk1, Kcnk10, Kcnk2, Kcnma1, Kcnq4, Kcnt1, Kctd15,
Kctd9, Kdm4a, Kdm5a, Kdm5d, Kdm7a, Khdrbs2, Khnyn, KIAA0040, KIAA0355, KIAA0368, KIAA0408, KIAA1211, KIAA1324L, Kif16b, Kif1a, Kif1b, Kif20b, Kif26b, Kif2a, Kif3b, Kif5c, Kitl, Klc1, Klf12, Klf5,
Klhdc7a, Klhl18, Klhl23, Klhl24, Klhl26, Klhl28, Klhl3, Klhl31, Klhl32, Klhl40, Klhl7, Kmo, Kpna1, Kpna4, Kpna6, Kremen1, KRTAP25-1, Krtap3-3, KRTAP4-4, Krtap5-2, KRTAP9-4, Kti12, L2hgdh, L3mbtl3, Laptm4a,
Lck, Ldlrad3, Leprotl1, Lfng, Lhfpl2, Lhfpl3, Limd2, Lin28a, Lin28b, LINC01565, Lipg, Lmbr1, Lmln, Lmo2, Lmo3, Lmtk2, Lonrf2, Loxl4, Lpp, Lratd2, Lrch1, Lrig3, Lrp1b, Lrp2bp, Lrp6,
Lrp8, Lrpprc, Lrrc15, Lrrc20, Lrrc38, Lrrc57, Lrrc58, Lrrc70, Lrrc8c, Lrsam1, Lsamp, Ltn1, Luzp1, Lyrm4, Lyrm9, Lysmd3, Lzts1, Maco1, Mad2l2, Mafg, Mageb18, Mal2, Maml1, Maml3, Man1a,
Maob, Map3k13, Map3k2, Map3k4, Map4k5, Map6, Map7, Map7d2, Map7d3, Map9, Mapk14, Mapk4, Mapk8ip1, Mapkap1, Mapkapk2, Mapt, Marchf4, Mark2, Mark4, Mars2, Mbd2, Mbd4, Mblac2, Mbnl1, Mbnl3,
Mbtps2, Mcat, Mcf2l, Mcfd2, Mcm10, Mcph1, Mcts1, Mcur1, Mdfi, Mdfic, Mdm4, Meak7, Mecp2, Med12l, Med13, Med14, Med7, Mef2a, Mef2c, Megf11, Metap2, Mettl15, Mfap3, Mfrp, Mfsd6,
Mgat3, Mgat4a, Mgst3, Mia3, Mib1, Mical2, Mical3, Micos10, Mier1, Miga1, Mims2, Minpp1, Mis12, Mis18bp1, Mitf, Mkln1, Mlec, Mlf2, Mmab, Mmgt1, Mmp13, Mmp16, Mmp19, Mob1b, Mocs1,
Morc3, Mospd2, Mpc2, Pfn2, Mphosph8, Mprip, Mpzl3, Mr1, Mre11a, Mro, Mrpl10, Mrpl22, Mrpl4, Mrpl44, Mrps25, Mrrf, Mrtfb, Msl1, Msmo1, Msx1, Mta1, Mtap, Mtcl3, Mtdh, Mthfr,
Mtmr6, Mtr, Muc15, Mxd4, Mybpc3, Mycbp2, Myo10, Myo1b, Myocd, Mypn, Myrf, Myrip, Myt1l, N4bp2, N4bp2l1, Naa16, Naa20, Naa25, Naa30, Naa38, Naa50, Nab1, Nabp1, Nadk2, Naga,
Nap1l2, Nap1l3, Nap1l4, Nars1, Natd1, Nav2, Ncan, Ncapg, Ncdn, Nck2, Nckap1, Nckap5, Ncoa2, Ncoa5, Ncoa7, Ncs1, Ndst1, Nebl, Nedd4l, Nefl, Nek7, Nek9, Nell2, Neto1, Neu3,
Neurl1b, Nexmif, Nfasc, Nfe2l1, Nfib, Nfic, Nfyc, Niban1, Nid1, Ninl, Nipsnap1, Nkd1, Nkiras1, Nkx3-1, Nkx3-2, Nlgn1, Nlrc3, Nmrk1, Nmt2, Noc3l, Nol6, Nono, Notch1, Notch2, Npas3,
Npffr2, Nphs2, Npm3, Cnp, Nprl3, Nptxr, Npy1r, Nqo1, Nr2e3, Nr3c1, Nr4a2, Tec, Nr4a3, Nrbf2, Nrep, Nrg1, Nrip1, Nrxn3, Nsd2, Nsf, Nsmce4a, Nsun5, Nt5dc3, Nt5e, Ntn1, Ntng1,
Ntrk2, Nuak2, Nubp1, Nucks1, Nudcd3, Nudt11, Nudt4, Nufip2, Nup98, Nwd1, Nwd2, Nxf1, Nyap2, Ociad1, Ocln, Olfml2a, Ophn1, Opn3, Oprm1, Or2h1, Osbpl11, Osbpl5, Osbpl8, Osgin2, Otud3,
Otulin, Otulinl, Oxct1, P2rx1, P2rx3, Pabpc1l2a, Pabpc1l2b, Pacs2, Pacsin1, Padi3, Pafah2, Paip2, Pakap, Pald1, Papolg, Paqr4, Parp16, Parp8, Pax4, Pax6, Pax7, Pbx4, Pcdh20, Pcdh7, Pcdhb15,
Pcdhb5, Pcdhga1, Pcdhga10, Pcdhga11, Pcdhga12, Pcdhga2, Pcdhga3, Pcdhga4, Pcdhga5, Pcdhga6, Pcdhga7, Pcdhga8, Pcdhga9, Pcdhgb1, Pcdhgb2, PCDHGB3, Pcdhgb4, Pcdhgb5, Pcdhgb6, Pcdhgb7, Pcdhgc3, Pcdhgc4, Pcdhgc5, Pcgf3, Pclo,
Pcsk2, Pcsk6, Pctp, Pdcd2, Pdcd4, Pdcd6, Pde10a, Pde4d, Pde4dip, Pde7a, Pdgfc, Pdgfd, Pdilt, Pdk3, Pdxk, Pdzd8, Peak1, Peg3, Perp, Pex14, Pex19, Pfkfb2, Pfkfb4, Pgap1, Pgap4,
Pgd, Pgm2l1, Pgp, Pgr, Pgrmc2, Pgs1, Phactr4, Phc3, Phf20l1, Phf24, Phf3, Phf6, Phka2, Phkg2, Phldb1, Phldb2, Phyhip, Picalm, Pigl, Pigx, Pigz, Pik3c2b, Pikfyve, Pim1, Pja2,
Pkia, Pknox2, Pkp4, Pla2g2f, Pla2r1, Plaa, Plaat5, PLAC4, Plac8, Plag1, Plagl2, Plcb2, Plcb4, Plcxd3, Plekha3, Plekha5, Plekha8, Plekhh2, Plekhm1, Plekhm3, Plekho2, Plin1, Plpp6, Plppr2, Plxdc1,
Plxna2, Plxna4, Pml, Pmp2, Pnma3, Pnoc, Pnpo, POC1B-GALNT4, Podxl, Pof1b, Pofut1, Pogk, Poglut3, Polr2f, Polr3f, Polr3h, Pon1, Pou2af1, Pou3f2, Ppara, Ppargc1b, Ppfia4, Ppie, Ppm1a, Ppm1e,
Ppm1f, Ppme1, Ppp1r12a, Ppp1r12b, Ppp1r14b, Ppp1r16b, Ppp1r3b, Ppp1r9a, Ppp2ca, Ppp2cb, Ppp2r1a, Ppp2r2a, Ppp2r5a, Ppp2r5c, Ppp3r2, Ppp5c, Ppp6c, Prcd, Prcp, Prdm2, Prelp, Prepl, Prex2, Mbp, Prickle1,
Prkacb, Prkar1a, Prkca, Prkcb, Prkch, Prkci, Prkd3, Prlr, Prom2, Proser2, Prpf4b, Prps2, Prr29, Prrc2b, Prrg1, Prss53, Prune2, Psapl1, Psd3, Psd4, Psen1, Psen2, Psmc3ip, Psmf1, Ptar1,
Ptch1, Ptchd4, Ptdss1, Pten, Ptger3, Ptgfrn, Ptpdc1, Ptpn11, Ptpn4, Ptprb, Ptprd, Ptpre, Ptprt, Ptrh1, Purb, Purg, Pwwp3b, Pxdn, Pygb, Qdpr, Qki, Qser1, Qsox2, Rab11fip1, Rab11fip2,
Rab11fip4, Rab21, Rab22a, Rab27b, Rab36, Rab3b, Rab43, Rab8b, Rab9b, Rabgap1, Rad50, Rag1, Rai14, Rala, Ralgapa1, Ralgapb, Ralgds, Ralgps2, Ranbp2, Rap1gap2, Rap2c, Rapgef4, Rapgefl1, Rasal2, Rasgef1c,
Rasl10a, Rbm11, Rbm33, Rbm38, Rbm47, Rbms1, Rbmxl2, Rbpms, Rcc1, Rcn2, Rfx4, Rfx6, Rfxap, Rgs12, Rhbdd1, Rhob, Rhobtb1, Rhoh, Rhoq, Rimbp2, Rims3, Rims4, Rin3, Riok1, Riok2,
Riok3, RNASE2, Rnaseh2b, Rnf11, Rnf111, Rnf138, Rnf149, Rnf157, Rnf169, Rnf2, Rnf224, Rnf34, Rnf39, Rnf40, Rngtt, Robo2, Rock1, Rora, Rorc, Rpain, Rpgrip1, Rpia, Rps17, Rps6ka2, Rps6ka3,
Rps6ka6, Rreb1, Rrp15, Rrp7a, Rs1, Rsad1, Rsbn1, Rspo1, Rtl4, Rtl6, Rtl9, Rufy4, Runx1t1, Cabp1, Sack1h, Sacm1l, Sacs, Safb, Samd12, Samd4, Sap30l, Sar1a, Saxo6, Sbno1, Sc5d,
Scarb2, Scarf1, Scg3, Scly, Scn11a, Scn2a, Scn3a, Scnm1, Scyl2, Scyl3, Sec14l3, Sec24a, Sec31a, Sel1l, Sele, Selenoi, Sema3d, Sema3e, Sema4a, Sema4d, Sla, Septin7, Septin8, Serac1, Serbp1,
Serinc5, Serp1, SERPINA3, Serpina6, Serpinb9, Serpind1, Set, Setbp1, Setd1b, Sfmbt2, Sgcb, Sgms1, Sgms2, Sgsh, Sgsm2, Sh3bgrl2, Sh3bp4, Sh3pxd2a, Sh3pxd2b, Sh3tc2, Shank2, Shc3, Shc4, Shisa7, Shox2,
Shprh, Shroom4, Siah3, Sidt2, Sik1, Sik3, Sin3a, Slain1, Slamf8, Slc10a2, Slc12a2, Slc12a5, Slc12a7, Slc12a8, Slc16a12, Slc16a7, Slc16a9, Slc19a1, Slc1a3, Slc22a23, Slc23a1, Slc25a17, Slc25a20, Slc25a36, Slc25a42,
Slc26a2, Slc30a7, Slc30a9, Slc35a1, Slc35a2, Slc35a5, Slc35d1, Slc35g1, Nat2, Slc38a1, Slc38a2, Slc38a6, Slc41a2, Slc41a3, Slc44a1, Slc44a2, Slc4a7, Slc4a8, Slc5a12, Slc5a7, Slc66a2, Slc6a3, Slc6a6, Slc72a1, Slc7a14, Slc7a1,
Slc7a8, Slc8a2, Slc8a3, Slc9a6, Slco3a1, Slitrk1, Slitrk3, Slitrk4, Slitrk6, Slx9, Smad2, Smad5, Smarcb1, Smarcc1, Smc1a, Smco4, Smg1, Smpd3, Smyd5, Snap29, Snapc1, Snapc2, Sncb, Sntb2, Snx1,
Snx10, Snx13, Snx18, Snx27, Snx30, Sobp, Socs2, Socs4, Socs6, Sorl1, Sort1, Sos2, Sox11, Sox6, Spcs2, Spink13, Spink6, Spn, Spns2, Spock1, Spopl, Spred1, Spred2, Spry2, Spry3,
Spryd4, Sptbn1, Sptbn2, Spty2d1, Srek1ip1, Srpk1, Srpk2, Srrm4, Srsf11, Srsf2, Ss18, Ssh2, Ssr2, Ssrp1, St6galnac3, St8sia1, Stac2, Stam2, Stard5, Stard7, Stard8, Stat6, Stau2, Stc1, Stc2,
Stim2, Stk17b, Stk38l, Stk4, Stmn2, Stom, Stpg1, Strap, Strip1, Strn, Stx11, Stx17, Stx3, Stx6, Stxbp4, Styx, Sub1, Sufu, Surf4, Susd6, Sv2b, Syce2, Syde1, Syn1, Syne2,
Synj2, Synpo, Syt1, Syt7, Szrd1, Tab2, Tacr1, Taf2, Tanc2, Taok1, Tarbp2, Tardbp, Tbc1d15, Tbc1d5, Tbck, Tbkbp1, Tbl1xr1, Tbx15, Tcaim, Tceal9, Tceanc2, Tcf12, Tcf4, Tcf7l2, Tcfl5,
TCP10L2, Tenm1, Tenm4, Tent4a, Tent5a, Tesk2, Tet1, Tet2, Tex22, Tex28, Tfec, Tgds, Tgfa, Tgif2, Thap6, THAP9, Thbs3, Thrap3, Thsd7a, Thsd7b, Tial1, Tiam1, Timm50, Timp3, Tlcd4,
Tle4, Tll1, Tlnrd1, Tlr7, Tlx2, Tm4sf4, Tm9sf3, Tma7, Tmcc3, Tmco1, Tmed10, Tmed7, Tmem106b, Tmem108, Tmem132b, Tmem135, Tmem150a, Tmem154, Tmem167b, Tmem182, Tmem184a, Tmem200b, Tmem209, Tmem218, Tmem222,
Tmem245, Tmem250, Tmem35a, Tmem64, Tmem87a, Tmod1, Tmpo, Tmprss11d, Tmsb4x, Tmx1, Tnfaip8, Tnfrsf19, Tnfrsf8, Tnfsf13b, Tnfsf15, Tnpo1, Tnrc6b, Tns3, Tns4, Tomm20, Tor1aip1, Tor1aip2, Tor2a, TP53BP2, Tpd52l2,
TPD52L3, Tpm1, Tpm3, Tpp1, Tra2b, Traf5, Tram1, Tram2, Trank1, Trappc10, Trappc9, Trim2, Trim25, Trim35, Trim40, Trim45, Trim55, Trmt2b, Trmt9b, Trpc6, Trpm7, Trps1, Tsc1, Tsen54, Tspan2,
Tspyl1, Tspyl5, Ttk, Ttc14, Ttc7b, Ttc9, Tti2, Ttyh1, Tub, Tubb1, Tuft1, Twf1, Twist2, Txk, Txlna, Txndc16, Txnip, Txnrd2, Ube2ql1, Ubfd1, Ubn2, Ubqln1, Ubr1, Ubxn2b, Uchl3,
Uck2, Ucn2, Unc13b, Unc13c, Unc13d, Unc5c, Unc5cl, Unc5d, Upb1, Uqcrb, Usp2, Usp31, Usp47, Uvrag, Vamp1, Vangl1, Vapb, Vasp, Vax1, Vcf1, Vdac1, Vdac2, VENTX, Veph1, Vps13a,
Vps26c, Vps37a, Vps39, Vsig10, Vstm4, Vtcn1, Vwa3a, Vwa8, Wdcp, Wdfy1, Wdfy3, Wdhd1, Wdr26, Wdr33, Wdr35, Wdr59, Wdr75, Wdr77, Wwox, Wwp1, Xkr6, Xkr7, Xpnpep2, Xpr1, Xrn1,
Xylb, Xylt1, Yaf2, Yes1, Yipf5, Yme1l1, Yod1, Ypel1, Ypel5, Ythdc1, Ythdf3, Zbtb10, Zbtb34, Zbtb38, Zbtb39, Zbtb41, Zbtb44, Zbtb6, Zbtb7c, Zc3h12c, Zc3h3, Zc3h4, Zcchc14, Zdhhc15, Zdhhc2,
Zdhhc20, Zdhhc21, Zdhhc23, Zdhhc6, Zdhhc8, Zeb1, Zeb2, Zfhx3, Zfp106, Zfp148, Zfp217, Zfp385c, Zfp407, Zfp41, Zfp418, Zfp451, Zfp473, Zfp507, Zfp512b, Zfp518b, Zfp524, Zfp592, Zfp608, Zfp609, Zfp629,
Zfp652, Zfp654, Zfp655, Zfp661, Zfp667, Zfp704, Zfp710, Zfp771, Zfp775, Zfpm2, Zfyve26, Zfyve9, Zic2, Zic3, Zic4, Zkscan17, Zmpste24, Zmym2, Zmynd19, ZNF236, ZNF25, ZNF275, ZNF292, ZNF483, ZNF576,
ZNF671, ZNF747, ZNF780B, ZNF862, Zpld1, Sp2, Zscan20, Zscan25

Gene list: mmu-miR-183
